Organism: Homo sapiens
Source: Comparative Toxicogenomics Database

Marker or mechanism genes (5):
- APOE (apolipoprotein E): PMID 17438151, 18093987, 19124646, 20720404, 22770994
- BSG (basigin (Ok blood group)): PMID 18647594
- MIR222 (microRNA 222): PMID 34862716
- NR1I2 (nuclear receptor subfamily 1 group I member 2): PMID 29425287
- PARP1 (poly(ADP-ribose) polymerase 1): PMID 18093987, 19124646

Therapeutic target genes (1):
- NR1H4 (nuclear receptor subfamily 1 group H member 4): PMID 30996006

Disease: Plaque, Atherosclerotic
Identifier: MESH:D058226
